# PMC4219921 F2

Organism: Homo sapiens
Source: Enrichr library PFOCR Pathways 2023
Set type: genes read from a pathway figure of a published paper
Resource: https://pfocr.wikipathways.org/

Genes (20):
HSD3B2 AKR1C18 HSD3B3 AKR1C2 UGT2B17 HSD17B2 RDH5 UGT2B15 AKR1C1 HSD3B1 STAR STS CYP19A1 CYP7B1 HSD3B6 CYP11A1 CYP17A1 AKR1C21 AKR1C3 UGT2B1

Study: PMC4219921
